formyltetrahydrofolate dehydrogenase activity
Homo sapiens, Gene Ontology annotations

Catalysis of the reaction: 10-formyltetrahydrofolate + H2O + NADP+ = (6S)-5,6,7,8-tetrahydrofolate + CO2 + H+ + NADPH.

Identifier: GO:0016155
Parent terms: is a oxidoreductase activity, acting on the CH-NH group of donors, NAD or NADP as acceptor
Aspect: molecular function
Evidence codes: EXP inferred from experiment; IBA biological aspect of ancestor; IDA direct assay; IEA electronic annotation; ISS sequence or structural similarity

Genes annotated directly (2):
- ALDH1L1 (aldehyde dehydrogenase 1 family member L1): enables, IDA PMID:19933275; EXP PMID:21238436; IEA; ISS; 1 more
- ALDH1L2 (aldehyde dehydrogenase 1 family member L2): enables, IDA PMID:21238436; IEA; IBA
